Set: Calcium:monoatomic Cation Antiporter Activity (GO:0015368)
Species: Homo sapiens
Database: Enrichr library GO Molecular Function 2026
Set type: genes annotated to a Gene Ontology molecular function
Resource: http://www.geneontology.org/

Genes (9):
GHITM, LETM1, SLC30A1, SLC30A10, SLC8A1, SLC8A2, SLC8A3, SLC8B1, TMEM65
